Organism: Mus musculus
Source: DIANA-TarBase v9

Targets supported by HITS-CLIP (5):
- Bsg (basigin)
- Mtmr3 (myotubularin related protein 3)
- Zfp36 (zinc finger protein 36)
- Ankmy2 (ankyrin repeat and MYND domain containing 2)
- Trim27 (tripartite motif-containing 27)

microRNA: mmu-miR-6348
